Organism: Mus musculus
Source: CellMarker 2.0
Tissue: Aorta
Condition: normal

Marker genes (7):
- Bank1 (B cell scaffold protein with ankyrin repeats 1): experiment (PMID 34692110)
- Cd19 (CD19 antigen): experiment (PMID 35132073)
- Cd79a (CD79A antigen (immunoglobulin-associated alpha)): experiment (PMID 34548614, 34862465, 35132073); single-cell sequencing (PMID 29545365)
- Cd79b (CD79B antigen): experiment (PMID 34548614, 34862465); single-cell sequencing (PMID 29545365)
- H2-DMb2 (histocompatibility 2, class II, locus Mb2): experiment (PMID 34692110)
- Ly6d (lymphocyte antigen 6 family member D): experiment (PMID 34548614, 34862465); single-cell sequencing (PMID 29545365)
- Mzb1 (marginal zone B and B1 cell-specific protein 1): single-cell sequencing (PMID 29545365)

Cell type: B cell, Aorta
Cell Ontology: CL:0000236
Papers: Single-Cell RNA-Seq Reveals the Transcriptional Landscape and Heterogeneity of Aortic Macrophages in Murine Atherosclerosis. Circulation research 2018 (PMID 29545365) | Single-cell transcriptome analysis reveals cellular heterogeneity in the ascending aortas of normal and high-fat diet-fed mice. Experimental & molecular medicine 2021 (PMID 34548614) | Aortic heterogeneity across segments and under high fat/salt/glucose conditions at the single-cell level. National science review 2020 (PMID 34692110) | Single-cell RNA sequencing identifies an Il1rn /Trem1 macrophage subpopulation as a cellular target for mitigating the progression of thoracic aortic aneurysm and dissection ++. Cell discovery 2022 (PMID 35132073) | Single-cell analysis of salt-induced hypertensive mouse aortae reveals cellular heterogeneity and state changes. Experimental & molecular medicine 2021 (PMID 34862465)
